deNEDDylase activity
Aspergillus nidulans FGSC A4, Gene Ontology annotations

An isopeptidase activity that cleaves NEDD8 from a target protein to which it is conjugated.

Identifier: GO:0019784
Synonyms: NEDD8-specific protease activity
Parent terms: is a ubiquitin-like protein peptidase activity
Aspect: molecular function
Evidence codes: IBA biological aspect of ancestor; IDA direct assay; IEA electronic annotation

Genes annotated directly (3):
- ANIA_00927 (putative 26S proteasome-associated ubiquitin C-terminal hydrolase): enables, IEA
- ANIA_10456 (Ulp1 protease family protein): enables, IDA PMID:23408908; IBA; IEA
- csnE (protein csnE): enables, IBA; IEA
